Pathway: altered nucleotide excision repair pathway
Species: Homo sapiens
Database: Rat Genome Database Pathway Ontology annotations
Description: A nucleotide excision repair pathway that deviates from what its normal course should be. Defects in this repair pathway have been associated with cancer and premature aging.
Identifier: PW:0001359
Parent terms: is a nucleotide excision repair pathway; is a altered single-strand DNA repair pathway
Evidence codes: IMP mutant phenotype; TAS traceable author statement

Genes annotated directly (9):
- XPA (XPA, DNA damage recognition and repair factor): TAS PMID:22824526
- ERCC5 (ERCC excision repair 5, endonuclease): TAS PMID:22824526
- ERCC2 (ERCC excision repair 2, TFIIH core complex helicase subunit): TAS PMID:22824526
- ERCC8 (ERCC excision repair 8, CSA ubiquitin ligase complex subunit): TAS PMID:22824526
- XPC (XPC complex subunit, DNA damage recognition and repair factor): TAS PMID:22824526
- ERCC4 (ERCC excision repair 4, endonuclease catalytic subunit): IMP PMID:24004570; TAS PMID:22824526
- ERCC3 (ERCC excision repair 3, TFIIH core complex helicase subunit): TAS PMID:22824526
- ERCC6 (ERCC excision repair 6, chromatin remodeling factor): TAS PMID:22824526
- DDB1 (damage specific DNA binding protein 1): TAS PMID:22824526
